# positive regulation of cytokine production

Organism: Macaca mulatta
Source: Gene Ontology annotations
Aspect: biological process
Evidence codes: IBA biological aspect of ancestor; IEA electronic annotation; ISS sequence or structural similarity

Any process that activates or increases the frequency, rate or extent of production of a cytokine.

Genes annotated directly (6):
- IL10 (interleukin 10): involved in, IEA; ISS
- IL21 (interleukin 21): involved in, IBA; IEA
- LURAP1 (leucine rich adaptor protein 1): involved in, IBA; IEA
- MRGPRX2 (MAS related GPR family member X2): involved in, ISS
- PLA2R1 (phospholipase A2 receptor 1): involved in, IEA; ISS
- SOD1 (superoxide dismutase 1): involved in, IEA; ISS

Genes annotated directly: involved in, IEA (46):
- IL1B (interleukin 1 beta)
- AGT (angiotensinogen)
- NFAM1 (NFAT activating protein with ITAM motif 1)
- CLEC5A (C-type lectin domain containing 5A)
- CLEC6A (C-type lectin domain containing 6A)
- HILPDA (hypoxia inducible lipid droplet associated)
- HSPD1 (heat shock protein family D (Hsp60) member 1)
- ADRA2A (adrenoceptor alpha 2A)
- HHLA2 (HHLA2 member of B7 family)
- HAVCR2 (hepatitis A virus cellular receptor 2)
- HTR2B (5-hydroxytryptamine receptor 2B)
- IL1A (interleukin 1 alpha)
- AGPAT1 (1-acylglycerol-3-phosphate O-acyltransferase 1)
- STING1 (stimulator of interferon response cGAMP interactor 1)
- IL26 (interleukin 26)
- FADD (Fas associated via death domain)
- IRAK3 (interleukin 1 receptor associated kinase 3)
- BATF (basic leucine zipper ATF-like transcription factor)
- LOC697527 (butyrophilin subfamily 2 member A1-like)
- LOC693438 (heat shock 60kDa protein 1 (chaperonin)-like)
- TLR9 (toll like receptor 9)
- IFNG (interferon gamma)
- A0A5F7ZRN1
- BCL10 (BCL10 immune signaling adaptor)
- CD160 (CD160 molecule)
- AGPAT2 (1-acylglycerol-3-phosphate O-acyltransferase 2)
- EIF2AK2 (eukaryotic translation initiation factor 2 alpha kinase 2)
- TMIGD2 (transmembrane and immunoglobulin domain containing 2)
- TEC (tec protein tyrosine kinase)
- TNF (tumor necrosis factor)
- RIPK2 (receptor interacting serine/threonine kinase 2)
- IL17F (interleukin 17F)
- CARD9 (caspase recruitment domain family member 9)
- FGR (FGR proto-oncogene, Src family tyrosine kinase)
- INS (insulin)
- CADM1 (cell adhesion molecule 1)
- NOD1 (nucleotide binding oligomerization domain containing 1)
- ARFGAP2 (ADP ribosylation factor GTPase activating protein 2)
- CD276 (CD276 molecule)
- EREG (epiregulin)
- C1QTNF3 (C1q and TNF related 3)
- CRTAM (cytotoxic and regulatory T cell molecule)
- CLEC9A (C-type lectin domain containing 9A)
- CCDC88B (coiled-coil domain containing 88B)
- GLMN (glomulin, FKBP associated protein)
- AGER (advanced glycosylation end-product specific receptor)

Genes annotated directly: involved in, IBA (4):
- CD14 (CD14 molecule)
- IL15 (interleukin 15)
- IL33 (interleukin 33)
- TNFSF4 (TNF superfamily member 4)

Further genes annotated to more specific terms (298):
APOA2, GDF2, PQBP1, FERMT1, TMED10, PANX3, LTB, TIRAP, PYCARD, HPSE, NLRC4, IRF4, IL17RC, CSF1R, SULF1, HIF1A, STAT3, TGFB1, PRG3, CD40LG, AFAP1L2, RUNX1, KIT, POLR3F, RIOK3,
CYRIB, MALT1, LBP, IRF5, MMP12, WNT5A, AIRE, CYBA, TREM2, GAPDH, TIGIT, P2RX7, AZU1, LUM, PTPN22, HMGB2, CD28, LEP, ZBTB7B, CYP1B1, IL12RB1, CEBPB, IL33R, TRIM28, SYK,
MAPK14, ADAM10, PRKD2, IL12B, APP, OAS2, LOC712405, C5, CHIA, PDE4D, DUOX1, IL18, TRAF3, IRF1, IL18R1, CCBE1, MAPK13, FZD5, DHX9, CLNK, PANX1, TRIM16, CEBPG, MMP8, SCIMP,
DDX21, SERPINF2, LPL, OPA1, CSF2, F2RL1, FLT4, HSP90AA1, MEFV, TNFRSF14, USP50, IRF3, FCGR1A, TBK1, SPTBN1, IL17RB, SPHK2, IL6, C1QTNF4, F6W2A6, ARHGEF2, MAPK11, F2R, RSAD2, ISL1,
IL17A, IL27, IL1R1, THBS1, DDIT3, TNFRSF8, EIF2AK3, ARFGEF2, IL12A, LOC708732, TOMM70, POLR3D, SULF2, FCGR2A, TLR1, NR4A3, IL4, TRAF3IP3, A0A1D5QGH4, SLAMF6, IL16, IL12RB2, TRPV4, TRIM15, IRF7,
CD244, CCL3, PTPRC, CLEC7A, DENND1B, CD274, MDK, ISG15, RELA, RAB1A, CD2, IFNGR1, PANX2, MAPK9, IL17D, TBX21, IL9, ATF4, DHX58, IL2, CD36, CCR2, TRIM65, CD7, LOC720054,
POLR3C, IL17RA, IL17RE, LY96, CD6, GATA3, RORA, PRKCZ, KPNA2, IL23A, POLR3G, IFI16, XIAP, IL13, RNF135, ARRDC4, ADIPOQ, FRMD8, PF4, CD74, PHB1, SELENOK, DHX36, POLR3B, DDX3X,
TLR3, NOS2, SETD4, IFNL1, TLR4, SIRT1, GSK3B, C3AR1, C3, TICAM2, PDE4B, TLR6, LILRA5, CASP8, OAS3, CD81, ARNT, TLR8, MAP3K7, POU2AF1, CD226, FFAR2, POU2F2, DRD2, POLR3A,
CHUK, PSEN1, HSPB1, IL17REL, B2M, PAEP, ZCCHC3, CGAS, PLCG2, IL4R, NOD2, CHI3L1, TLR7, CXCL17, ADAM17, STOML2, DHX33, HYAL2, EPHB2, A0A5F8AIA5, IL1RAP, CCR7, SORL1, OAS1, IL7,
TRAF2, HMHB1, PBLD, PRKCQ, PLCB1, LACC1, JAK2, NMB, TLR2, EGR1, ORM1, C5AR1, MAVS, SEMA7A, CD34, TANK, PIBF1, IRAK1, MYD88, TICAM1, LILRB1, CCL1, IL6R, NR1H4, A0A5F7ZV16,
TRIM6, RARA, DHX35, Q9BDM6, DDX1, FCER1G, TRAF6, CD58, NOX1, G3BP1, GSDMD, ELANE, USP22, MAMU-F, INAVA, AIM2, LAPTM5, CARD11, CD200, MAMU-E, NLRP1, CD46, RAB2B, NLRP3, RIGI,
SETD2, IKBKE, CLU, IL23R, NLRP10, UAP1, RIPK1, HMGB1, PTPN11, RAB7B, ATP6AP2, NMBR, ZFPM1, APPL1, STAT1, ZP3, HK1, AIF1, ANXA1, SERPINE1, LOC706568, GATA4, BRCA1

Identifier: GO:0001819
Synonyms: up regulation of cytokine production; up-regulation of cytokine production; upregulation of cytokine production
Parent terms: is a regulation of cytokine production; is a positive regulation of gene expression; is a positive regulation of multicellular organismal process
Regulates: positively regulates cytokine production
Child terms with annotated genes: positive regulation of cytokine production involved in immune response (48); positive regulation of vascular endothelial growth factor production (24); positive regulation of type I interferon production (71); positive regulation of chemokine production (53); positive regulation of granulocyte macrophage colony-stimulating factor production (10); positive regulation of type II interferon production (46); positive regulation of interleukin-1 production (51); positive regulation of interleukin-10 production (25); positive regulation of interleukin-12 production (24); positive regulation of interleukin-13 production (9); positive regulation of interleukin-15 production (1); positive regulation of interleukin-17 production (17); positive regulation of interleukin-18 production (1); positive regulation of interleukin-2 production (21); positive regulation of interleukin-23 production (6); positive regulation of interleukin-4 production (16); positive regulation of interleukin-5 production (8); positive regulation of interleukin-6 production (68); positive regulation of interleukin-8 production (51); positive regulation of transforming growth factor beta production (6); positive regulation of fibroblast growth factor production (1); positive regulation of cytokine production involved in inflammatory response (21); positive regulation of glial cell-derived neurotrophic factor production (2); positive regulation of macrophage colony-stimulating factor production (2); positive regulation of tumor necrosis factor superfamily cytokine production (69); positive regulation of endothelin production (1)
